# Abnormality of the ankles

Organism: Homo sapiens
Source: DisGeNET, all sources
Class: Anatomical Abnormality

Score 0.1 to 0.3 (17):
- KIF1A (kinesin family member 1A)
- ELN (elastin)
- BPTF (bromodomain PHD finger transcription factor)
- GTF2I (general transcription factor IIi)
- LIMK1 (LIM domain kinase 1)
- PSMD12 (proteasome 26S subunit, non-ATPase 12)
- RFC2 (replication factor C subunit 2)
- SCN9A (sodium voltage-gated channel alpha subunit 9)
- CLIP2 (CAP-Gly domain containing linker protein 2)
- GDF5 (growth differentiation factor 5)
- BAZ1B (bromodomain adjacent to zinc finger domain 1B)
- NOG (noggin)
- GTF2IRD1 (GTF2I repeat domain containing 1)
- TBL2 (transducin beta like 2)
- RETREG1 (reticulophagy regulator 1)
- ALS2 (alsin Rho guanine nucleotide exchange factor ALS2)
- WNK1 (WNK lysine deficient protein kinase 1)

UMLS: C4025660
